# cytosolic [4Fe-4S] assembly scaffold complex

Organism: Saccharomyces cerevisiae S288C
Source: Gene Ontology annotations
Aspect: cellular component
Evidence codes: IDA direct assay; IEA electronic annotation

A heterotetrameric complex with weak ATPase activity that is capable of scaffolding a 4Fe-4S (iron-sulfur) cluster. In yeast, the subunits are Nbp35 and Cfd1. In humans, the subunits are NUBP1 and NUBP2.

Genes annotated directly (2):
- CFD1 (iron-sulfur cluster assembly protein CFD1): part of, IDA PMID:26195633
- NBP35 (Fe-S cluster-binding ATPase): part of, IDA PMID:26195633; IEA

Identifier: GO:1904564
Synonyms: CIA scaffold complex; Nbp35-Cfd1 ATPase complex
Parent terms: is a ATPase complex; is a iron-sulfur cluster assembly complex
